Organism: Mus musculus
Source: miEAA, NPInter mature

microRNAs (10):
- mmu-miR-1192
- mmu-miR-199a-3p
- mmu-miR-199b-3p
- mmu-miR-202-3p
- mmu-miR-20a-3p
- mmu-miR-296-3p
- mmu-miR-3099-3p
- mmu-miR-495-3p
- mmu-miR-544-3p
- mmu-miR-877-3p

microRNA set: Arhgap19
